# aminoacyl-tRNA deacylase activity

Organism: Danio rerio
Source: Gene Ontology annotations
Aspect: molecular function
Evidence codes: IBA biological aspect of ancestor; IEA electronic annotation

The hydrolysis of an incorrectly aminoacylated tRNA.

Genes annotated directly (1):
- aars2 (alanyl-tRNA synthetase 2, mitochondrial (putative)): enables, IBA

Genes annotated directly: enables, IEA (6):
- vars1 (valyl-tRNA synthetase 1)
- dtd1 (D-aminoacyl-tRNA deacylase 1)
- lars1b (leucyl-tRNA synthetase 1b)
- aarsd1 (alanyl-tRNA synthetase domain containing 1)
- iars2 (isoleucyl-tRNA synthetase 2, mitochondrial)
- iars1 (isoleucyl-tRNA synthetase 1)

Identifier: GO:0002161
Synonyms: aminoacyl-tRNA editing activity
Parent terms: is a carboxylic ester hydrolase activity; is a catalytic activity, acting on a tRNA; is a deacylase activity
Child terms with annotated genes: Ser-tRNA(Ala) deacylase activity (1); D-aminoacyl-tRNA deacylase activity (1); Gly-tRNA(Ala) deacylase activity (1)
